Organism: Mus musculus
Source: Gene Ontology annotations
Aspect: biological process
Evidence codes: IDA direct assay

Genes annotated directly (1):
- Dpy19l1 (dpy-19 like C-mannosyltransferase 1): involved in, IDA PMID:28202721

GO term: protein C-linked glycosylation
A protein glycosylation process in which a carbohydrate or carbohydrate derivative unit is added to a protein via a C atom.
Identifier: GO:0018103
Synonyms: protein amino acid C-linked glycosylation
Parent terms: is a glycoprotein biosynthetic process
